GO term: negative regulation of protein homooligomerization
Species: Rattus norvegicus
Database: Gene Ontology annotations
Description: Any process that stops, prevents, or reduces the frequency, rate or extent of protein homooligomerization.
Identifier: GO:0032463
Synonyms: down regulation of protein homooligomerization; down-regulation of protein homooligomerization; downregulation of protein homooligomerization
Parent terms: is a negative regulation of protein oligomerization; is a regulation of protein homooligomerization
Regulates: negatively regulates protein homooligomerization
Aspect: biological process
Evidence codes: IEA electronic annotation; ISO sequence orthology

Genes annotated directly (2):
- Jmjd6 (jumonji domain containing 6, arginine demethylase and lysine hydroxylase): involved in, ISO
- Vps35 (VPS35 retromer complex component): involved in, IEA; ISO
